PMC4167483 F2
Homo sapiens, Enrichr library PFOCR Pathways 2023

Study: PMC4167483
Set type: genes read from a pathway figure of a published paper
Resource: https://pfocr.wikipathways.org/

Genes (12):
- EGF (epidermal growth factor)
- GLI1 (GLI family zinc finger 1)
- GLI2 (GLI family zinc finger 2)
- GSK3B (glycogen synthase kinase 3 beta)
- LRP5 (LDL receptor related protein 5)
- LRP6 (LDL receptor related protein 6)
- MTOR (mechanistic target of rapamycin kinase)
- PTCH1 (patched 1)
- SMAD3 (SMAD family member 3)
- SMO (smoothened, frizzled class receptor)
- SUFU (SUFU negative regulator of hedgehog signaling)
- TNF (tumor necrosis factor)
